Organism: Mus musculus
Source: Gene Ontology annotations
Aspect: molecular function
Evidence codes: IBA biological aspect of ancestor; IDA direct assay; IEA electronic annotation; ISO sequence orthology; ISS sequence or structural similarity

Genes annotated directly (4):
- Ngfr (nerve growth factor receptor (TNFR superfamily, member 16)): enables, ISO
- Ntrk3 (neurotrophic tyrosine kinase, receptor, type 3): enables, IBA
- Ntrk2 (neurotrophic tyrosine kinase, receptor, type 2): enables, IDA PMID:1645620; ISS; ISO; IEA
- Ntrk1 (neurotrophic tyrosine kinase, receptor, type 1): enables, IBA

Further genes annotated to more specific terms (9):
- A2m (alpha-2-macroglobulin)
- Fstl4 (follistatin-like 4)
- Furin (furin, paired basic amino acid cleaving enzyme)
- Hap1 (huntingtin-associated protein 1)
- Nradd
- Ntf3
- Pcsk6 (proprotein convertase subtilisin/kexin type 6)
- Pzp2 (PZP alpha-2-macroglobulin like 2)
- Sort1 (sortilin 1)

GO term: neurotrophin binding
Binding to a neurotrophin, any of a family of growth factors that prevent apoptosis in neurons and promote nerve growth.
Identifier: GO:0043121
Synonyms: neurotrophic factor binding
Parent terms: is a growth factor binding
Child terms with annotated genes: brain-derived neurotrophic factor binding (5); nerve growth factor binding (9)
